Gene group: Golgi associated RAB2 interactor family (GARIN)
Species: Homo sapiens
Database: HGNC gene groups
Description: References: PMID:18256213.
Identifier: HGNC group 2323

Members (8):
GARIN1A, GARIN1B, GARIN2, GARIN3, GARIN4, GARIN5A, GARIN5B, GARIN6
